# proteasome binding

Organism: Saccharomyces cerevisiae S288C
Source: Gene Ontology annotations
Aspect: molecular function
Evidence codes: IBA biological aspect of ancestor; IDA direct assay; IEA electronic annotation; IMP mutant phenotype; IPI physical interaction; NAS non-traceable author statement

Binding to a proteasome, a large multisubunit protein complex that catalyzes protein degradation.

Genes annotated directly (13):
- BLM10 (proteasome activator BLM10): enables, IDA PMID:22025621; IMP PMID:22025621; IEA
- CIC1 (Cic1p): enables, IDA PMID:11500370
- CUZ1 (Cuz1p): enables, IDA PMID:24121501; IDA PMID:24297164; IEA
- FUB1 (Fub1p): enables, IDA PMID:22362029
- PCA1 (cation-transporting P-type ATPase PCA1): enables, IPI with RPN5 (has input RPN5) PMID:27226596
- RAD23 (Rad23p): enables, IDA PMID:15117949; IDA PMID:15242647; IDA PMID:25311859; IBA
- RAD6 (E2 ubiquitin-conjugating protein RAD6): enables, IDA PMID:10848595
- SPG5 (Spg5p): enables, IDA PMID:22904326; IEA; IBA
- STS1 (Sts1p): enables, IDA (has input RPT1; has input RPN12) PMID:17916559; IBA
- UBC1 (E2 ubiquitin-conjugating protein UBC1): enables, IDA PMID:10848595
- UBC4 (E2 ubiquitin-conjugating protein UBC4): enables, IDA (part of cellular response to heat) PMID:10848595
- UBC5 (E2 ubiquitin-conjugating protein UBC5): enables, IDA PMID:10848595
- UBP6 (ubiquitin-specific protease UBP6): enables, IBA

Complexes and other annotated entities (3):
- CDC48-RAD23-UFD2 complex: enables, NAS PMID:21807993
- PBA1-PBA2 proteasomal chaperone complex: enables, IDA PMID:22930756
- PBA3-PBA4 proteasomal chaperone complex: enables, IDA PMID:18278057

Identifier: GO:0070628
Parent terms: is a protein-containing complex binding
